Disease: GM2 gangliosidosis
Species: Homo sapiens
Database: Alliance of Genome Resources disease annotations
Description: A gangliosidosis that is characterized by excessive accumulation of ganglioside GM2 and related glycolipids in the lysosomes.
Identifier: DOID:3321
Synonyms: G(M2) Gangliosidoses; GM2 gangliosidose; GM2 gangliosidoses; GM>2< gangliosidosis
Parent terms: is a gangliosidosis
Child terms with annotated genes: Tay-Sachs disease (2); Sandhoff disease (1)
Evidence codes: IAGP association of genotype and phenotype

Associated genes (1):
- GM2A (ganglioside GM2 activator): implicated, IAGP PMID:10364519

Further genes annotated to more specific terms (2):
- HEXB (hexosaminidase subunit beta)
- HEXA (hexosaminidase subunit alpha)
